microRNA: hsa-miR-409-5p
Species: Homo sapiens
Database: DIANA-TarBase v9

Targets supported by HITS-CLIP (231):
EPB41L1, WDR44, TMEM205, LATS2, SHC1, MED16, BCAT1, CDV3, CYRIB, POLR1B, CAMK2G, MINDY2, ANKHD1-EIF4EBP3, AP1G1, SERF2, ARHGAP5, CCT2, ATP6V0E1, EIF3B, TRIM44, DSCAM, RFFL, CPEB3, SAMD4B, NRXN1,
DNAH17, NDFIP2, TNFRSF21, PHIP, MYCBP2, DNAJC6, ATL3, ZNF331, SRSF7, RLIG1, MTURN, CUL3, FAM117B, TSC1, GLG1, NBEA, CEBPZ, CAPRIN1, AMPH, ZDHHC22, NDST1, RPL31, ENSG00000267618, TUNAR, ITSN2,
ZNF587B, NAP1L1, SLC25A5, TAFA2, MAN1A1, A2M, SON, RIC8B, PAG1, CUL5, HAT1, APLP2, TMEM59L, SRSF2, SLC25A4, ELL2, PSME3IP1, MTCH1, FKBP15, ACVR2A, ENSG00000283761, FSTL4, GPSM2, UBR4, GNG12,
L1CAM, PCM1, DYNC1H1, AKAP11, SYAP1, ZBTB33, PRKAR2B, ANKRD27, LANCL1, CLCN6, RHOB, NADK2, IL33, NAA25, THSD7A, ADNP, CLSTN2, SRGAP3, CAD, SLC2A13, SAMD8, FBXW7, SUPT4H1, PIK3CA, SAMD4A,
ARGLU1, CTSF, ENSG00000285897, IARS2, EPHA5, PSMD10, VPS13A, FBXW11, SMPD1, PPP1R37, CNOT4, TRMT13, MRTFB, IRAK3, PLS3, TMCO6, TECPR1, AKAP10, RNF139, TRAPPC4, RFX7, HCFC2, ZMYND11, ZBTB10, CHORDC1,
DIXDC1, DDX42, FBXO33, EIF1AY, UBE2O, GCC2, CHD4, HIPK1, RTN4, TNPO1, SHANK3, MTOR, GRM1, PATL1, SPAG9, STRBP, CNTFR, PEX13, LONP1, ANKHD1, ST8SIA5, KIF1A, PANK3, HECTD2, CABLES1,
NTRK2, F2R, NICN1, PLXNA3, SLC12A6, SYT13, ARHGAP12, KIF1B, ZHX3, ADGRL3, GOLGB1, ZZEF1, SETX, FBXL17, GFRA2, ATP6V0D1, USP19, WDR37, WWC1, BLTP1, PSIP1, SATB1, ROCK1, CELSR2, DNAJC27,
ABCG2, FRS2, CYP7B1, BICD2, E2F3, NCOA7, ARHGEF9, C1S, RBBP4, PEG10, ENSA, KIAA0232, SRSF8, SYT1, EIF4G3, MAT2A, CD53, ZBTB34, NR1D2, CLIP2, PLRG1, CASK, RAB10, RBM5, MACF1,
FAM169A, LMBRD2, ADAM10, SETDB2, AP3B1, FLNB, OGT, UBN2, SLC71A1, BDH2, PKP4, KPNA6, ENSG00000283189, PUM1, CAPZA1, HSPA1A, CCDC6, NEK6, AKAP9, PTBP2, HERC1, FAM168B, NIPBL, NUDT3, NCS1,
YWHAH, MCTS1, CAPN1, NUP205, IGF1R, INTS2
